Congenital onset (part 4 of 4)
Homo sapiens, Human Phenotype Ontology gene annotations

A phenotypic abnormality that is present at birth.

Identifier: HP:0003577
Synonyms: Onset at birth; Symptoms present at birth
Parent terms: is a Onset

Genes with this phenotype in their diseases, continued:
- NIPBL (NIPBL cohesin loading factor): Cornelia de Lange syndrome 1 (OMIM:122470, 6/6)
- DNAH9: ciliary dyskinesia, primary, 40 (OMIM:618300, 1/4)
- H4C3: Tessadori-van Haaften neurodevelopmental syndrome 1 (OMIM:619758, 3/3)
- AMOTL1: craniofaciocardiohepatic syndrome (OMIM:621192, 19/19)
- EPHB4: lymphatic malformation 7 (OMIM:617300, 11/11)
- ERCC1: cerebrooculofacioskeletal syndrome 4 (OMIM:610758, 1/1)
- ITGA7: congenital muscular dystrophy due to integrin alpha-7 deficiency (OMIM:613204, 1/3)
- SLC16A2: Allan-Herndon-Dudley syndrome (OMIM:300523)
- GNPNAT1: rhizomelic dysplasia, Ain-Naz type (OMIM:619598, 1/1)
- CCNQ: syndactyly-telecanthus-anogenital and renal malformations syndrome (OMIM:300707, 7/7)
- TAMM41 (TAM41 mitochondrial translocator assembly and maintenance homolog): combined oxidative phosphorylation deficiency 56 (OMIM:620139, 3/3)
- PEX12: peroxisome biogenesis disorder 3A (Zellweger) (OMIM:614859, 1/1); peroxisome biogenesis disorder type 3B (OMIM:266510)
- COL4A1: brain small vessel disease 1 with or without ocular anomalies (OMIM:175780, 4/9)
- SLC12A2: Kilquist syndrome (OMIM:619080, 1/1); hearing loss, autosomal dominant 78 (OMIM:619081, 8/8)
- MAP2K1: cardiofaciocutaneous syndrome 1 (OMIM:115150, 27/27)
- POLR1C: Treacher Collins syndrome 3 (OMIM:248390, 3/3)
- COG6: COG6-congenital disorder of glycosylation (OMIM:614576); Shaheen Syndrome (OMIM:615328)
- JAM3: porencephaly-microcephaly-bilateral congenital cataract syndrome (OMIM:613730, 6/6)
- PSAT1: Neu-Laxova syndrome 2 (OMIM:616038, 12/12)
- ATP5F1A: mitochondrial complex V (ATP synthase) deficiency, nuclear type 4B (OMIM:615228, 2/2); combined oxidative phosphorylation deficiency 22 (OMIM:616045, 2/2)
- RFWD3: Fanconi anemia, complementation group W (OMIM:617784)
- MED25: congenital cataract-microcephaly-nevus flammeus simplex-severe intellectual disability syndrome (OMIM:616449, 4/6)
- DPH5 (diphthamide biosynthesis 5): neurodevelopmental disorder with short stature, prominent forehead, and feeding difficulties (OMIM:620070, 2/5)
- MYCN: Feingold syndrome type 1 (OMIM:164280, 77/77); Megalencephaly-Polydactyly Syndrome (OMIM:620748, 3/3)
- IKBKG: incontinentia pigmenti (OMIM:308300, 11/11)
- LARGE1: muscular dystrophy-dystroglycanopathy (congenital with brain and eye anomalies), type A1 (OMIM:236670, 2/2); muscular dystrophy-dystroglycanopathy (congenital with brain and eye anomalies), type A6 (OMIM:613154, 2/2)
- TLK2: intellectual developmental disorder, autosomal dominant 57 (OMIM:618050, 1/2)
- HYCC1 (hyccin PI4KA lipid kinase complex subunit 1): leukodystrophy, hypomyelinating, 5 (OMIM:610532, 10/10)
- TCTN3: Joubert syndrome 18 (OMIM:614815, 2/8)
- PLCD1: nonsyndromic congenital nail disorder 3 (OMIM:151600, 25/25)
- DOHH: neurodevelopmental disorder with microcephaly, cerebral atrophy, and visual impairment (OMIM:620066, 4/5)
- RXYLT1: muscular dystrophy-dystroglycanopathy (congenital with brain and eye anomalies), type a, 10 (OMIM:615041, 9/9)
- DTYMK: neurodegeneration, childhood-onset, with progressive microcephaly (OMIM:619847, 2/2)
- ABCA3: interstitial lung disease due to ABCA3 deficiency (OMIM:610921)
- IFT140: short-rib thoracic dysplasia 9 with or without polydactyly (OMIM:266920, 5/10)
- TMEM98: nanophthalmos 4 (OMIM:615972, 9/9)
- SVIL: myofibrillar myopathy 10 (OMIM:619040, 1/4)
- PPFIBP1: neurodevelopmental disorder with seizures, microcephaly, and brain abnormalities (OMIM:620024, 19/19)
- ATN1: congenital hypotonia, epilepsy, developmental delay, and digital anomalies (OMIM:618494, 8/8)
- ACTG2: Megacystis-Microcolon-Intestinal Hypoperistalsis Syndrome 5 (OMIM:619431, 1/2)
- PI4KB: hearing loss, autosomal dominant 87 (OMIM:620281, 7/7)
- DCC: gaze palsy, familial horizontal, with progressive scoliosis, 2 (OMIM:617542, 2/4)
- RNU4ATAC: microcephalic osteodysplastic primordial dwarfism type I (OMIM:210710, 3/10)
- WDR35: cranioectodermal dysplasia 2 (OMIM:613610, 2/2)
- EEF1A2: autosomal dominant intellectual developmental disorder 38 (OMIM:616393, 2/2)
- TGDS: Catel-Manzke syndrome (OMIM:616145, 7/7)
- RARB: microphthalmia, syndromic 12 (OMIM:615524, 7/7)
- CDK13: congenital heart defects, dysmorphic facial features, and intellectual developmental disorder (OMIM:617360, 7/7)
- WLS: Zaki syndrome (OMIM:619648, 2/10)
- COQ4: neonatal encephalomyopathy-cardiomyopathy-respiratory distress syndrome (OMIM:616276, 9/23)
- CDK6: microcephaly 12, primary, autosomal recessive (OMIM:616080, 10/10)
- TULP1: Leber congenital amaurosis 15 (OMIM:613843, 2/7)
- KMT2D: Kabuki syndrome 1 (OMIM:147920, 9/10)
- ZNF335: microcephalic primordial dwarfism due to ZNF335 deficiency (OMIM:615095, 9/9)
- CLDN10: HELIX syndrome (OMIM:617671, 13/13)
- LPAR6 (lysophosphatidic acid receptor 6): hypotrichosis 8 (OMIM:278150, 14/14)
- ELP4: aniridia 2 (OMIM:617141, 5/5)
- FEM1B: neurodevelopmental disorder with behavioral, ear, and skeletal abnormalities (OMIM:621263, 3/4)
- ATR: familial cutaneous telangiectasia and oropharyngeal predisposition cancer syndrome (OMIM:614564, 1/8)
- ABCC9: intellectual disability and myopathy syndrome (OMIM:619719, 1/6)
- KCNK3: developmental delay with sleep apnea (OMIM:621402, 6/9)
- RSPH3: primary ciliary dyskinesia 32 (OMIM:616481)
- PKP1 (plakophilin 1): epidermolysis bullosa simplex due to plakophilin deficiency (OMIM:604536, 1/1)
- MBTPS2: IFAP syndrome 1, with or without BRESHECK syndrome (OMIM:308205, 13/13)
- CCT3: neurodevelopmental disorder with speech or visual impairment and brain hypomyelination (OMIM:621034, 3/4)
- CREBBP: Rubinstein-Taybi syndrome due to CREBBP mutations (OMIM:180849, 6/6)
- BLM: Bloom syndrome (OMIM:210900, 6/6)
- THOC6: THOC6-related developmental delay-microcephaly-facial dysmorphism syndrome (OMIM:613680, 2/4)
- ROBO1: neurooculorenal syndrome (OMIM:620305, 1/1)
- CLPB: neutropenia, severe congenital, 9, autosomal dominant (OMIM:619813, 1/10); 3-methylglutaconic aciduria, type VIIB (OMIM:616271)
- COL1A1: Ehlers-Danlos syndrome, arthrochalasia type (OMIM:130060, 1/1)
- HNRNPH1: neurodevelopmental disorder with craniofacial dysmorphism and skeletal defects (OMIM:620083, 1/1)
- ORC4: Meier-Gorlin syndrome 2 (OMIM:613800, 3/3)
- SCAF4 (SR-related CTD associated factor 4): Fliedner-Zweier syndrome (OMIM:620511, 1/9)
- MPDZ: hydrocephalus, nonsyndromic, autosomal recessive 2 (OMIM:615219, 2/4)
- LIM2: cataract 19 multiple types (OMIM:615277, 4/4)
- ASPM: microcephaly 5, primary, autosomal recessive (OMIM:608716, 6/6)
- BRWD3: intellectual developmental disorder, X-linked 93 (OMIM:300659, 2/3)
- PSMC3: deafness, cataract, impaired intellectual development, and polyneuropathy (OMIM:619354, 3/3)
- LRRC8C: telangiectasia, impaired intellectual development, microcephaly, metaphyseal dysplasia, eye abnormalities, and short stature (OMIM:621056, 2/2)
- SERPINB7: palmoplantar keratoderma, Nagashima type (OMIM:615598, 7/13)
- OPA1: mitochondrial DNA depletion syndrome 14B (cardioencephalomyopathic type) (OMIM:616896, 2/2)
- RMND1: combined oxidative phosphorylation defect type 11 (OMIM:614922, 5/5)
- SMO: congenital hypothalamic hamartoma syndrome (OMIM:241800, 2/2); Curry-Jones syndrome (OMIM:601707, 10/10)
- ARL6: Bardet-Biedl syndrome 1 (OMIM:209900, 4/4); Bardet-Biedl syndrome 3 (OMIM:600151, 7/7)
- FAM111B: hereditary sclerosing poikiloderma with tendon and pulmonary involvement (OMIM:615704, 8/8)
- PITX3: cataract 11 multiple types (OMIM:610623, 2/2)
- TRPM3: cataract 50 with or without glaucoma (OMIM:620253, 3/29)
- FANCI: Fanconi anemia complementation group I (OMIM:609053, 4/4)
- MAMLD1: hypospadias 2, X-linked (OMIM:300758, 4/4)
- TLL1: atrial septal defect 6 (OMIM:613087, 3/3)
- IPO8 (importin 8): VISS syndrome (OMIM:619472, 7/7)
- PIK3CA: Hemifacial Myohyperplasia (OMIM:606773, 5/5); CLOVES syndrome (OMIM:612918, 6/6); Megalodactyly (OMIM:155500, 6/6)
- GP1BA: Bernard-Soulier syndrome (OMIM:231200, 1/1)
- GFM2: combined oxidative phosphorylation deficiency 39 (OMIM:618397, 2/2)
- FGB (fibrinogen beta chain): congenital afibrinogenemia (OMIM:202400, 5/13)
- ASXL2: Shashi-Pena syndrome (OMIM:617190, 6/6)
- DLL4: Adams-Oliver syndrome 6 (OMIM:616589, 23/23)
- HRURF: hypotrichosis 4 (OMIM:146550, 4/4)
- CPLANE1: orofaciodigital syndrome type 6 (OMIM:277170, 12/12)
- MYO9A: myasthenic syndrome, congenital, 24, presynaptic (OMIM:618198, 1/1)
- CLCNKB: Bartter disease type 4B (OMIM:613090); Bartter disease type 3 (OMIM:607364, 5/17)
- TAB2: congenital heart defects, multiple types, 2 (OMIM:614980, 2/2)
- DNMT3A: Tatton-Brown-Rahman overgrowth syndrome (OMIM:615879, 1/1)
- PRDM13: pontocerebellar hypoplasia, IIA 17 (OMIM:619909, 8/8)
- SMARCD2: specific granule deficiency 2 (OMIM:617475)
- POLA1: X-linked intellectual disability, van Esch type (OMIM:301030, 9/9)
- SIX6: anophthalmia/microphthalmia-esophageal atresia syndrome (OMIM:206900, 9/9); colobomatous optic disc-macular atrophy-chorioretinopathy syndrome (OMIM:212550, 2/2)
- SOX10: Waardenburg syndrome type 2E (OMIM:611584, 1/1)
- BMP1: osteogenesis imperfecta type 13 (OMIM:614856, 2/2)
- DYNLT2B: short-rib thoracic dysplasia 17 with or without polydactyly (OMIM:617405)
- GRIN1: neurodevelopmental disorder with or without hyperkinetic movements and seizures, autosomal dominant (OMIM:614254, 1/4)
- CHAMP1: neurodevelopmental disorder with hypotonia, impaired language, and dysmorphic features (OMIM:616579)
- SIX3: holoprosencephaly 2 (OMIM:157170, 4/4)
- EDNRA: mandibulofacial dysostosis with alopecia (OMIM:616367, 4/4)
- PTRH2: neurologic, endocrine, and pancreatic disease, multisystem, infantile-onset 1 (OMIM:616263, 1/2)
- NXN: robinow syndrome, autosomal recessive 2 (OMIM:618529, 3/3)
- ALG3: ALG3-congenital disorder of glycosylation (OMIM:601110, 1/1)
- ATIC (5-aminoimidazole-4-carboxamide ribonucleotide formyltransferase/IMP cyclohydrolase): AICA-ribosiduria (OMIM:608688, 1/1)
- SLC2A10: arterial tortuosity syndrome (OMIM:208050, 12/26)
- CDK5: lissencephaly 7 with cerebellar hypoplasia (OMIM:616342, 10/10)
- AGR2: respiratory infections, recurrent, and failure to thrive with or without diarrhea (OMIM:620233, 3/13)
- GTF2H5: trichothiodystrophy 3, photosensitive (OMIM:616395, 2/2)
- DAGLA: benign paroxysmal tonic upgaze of childhood with ataxia (OMIM:168885, 3/9)
- CRIPT: Rothmund-Thomson syndrome type 3 (OMIM:615789, 2/2)
- KIAA0825: polydactyly, postaxial, type a10 (OMIM:618498)
- DST: lethal congenital contracture syndrome 12 (OMIM:621511, 1/1)
- COPB2: microcephaly 19, primary, autosomal recessive (OMIM:617800, 2/2)
- PAX2: renal coloboma syndrome (OMIM:120330, 4/4)
- LTBP4: cutis laxa with severe pulmonary, gastrointestinal and urinary anomalies (OMIM:613177, 4/4)
- HCCS: linear skin defects with multiple congenital anomalies 1 (OMIM:309801, 11/11)
- ATP6V1B2: autosomal dominant deafness - onychodystrophy syndrome (OMIM:124480, 3/3)
- EDN1: auriculocondylar syndrome 3 (OMIM:615706, 9/9)
- AHDC1: AHDC1-related intellectual disability - obstructive sleep apnea - mild dysmorphism syndrome (OMIM:615829, 8/21)
- DPP6: intellectual developmental disorder, autosomal dominant 33 (OMIM:616311, 6/6)
- PYCR1 (pyrroline-5-carboxylate reductase 1): PYCR1-related de Barsy syndrome (OMIM:614438, 23/23)
- PPP2R3C: gonadal dysgenesis, dysmorphic facies, retinal dystrophy, and myopathy (OMIM:618419, 4/4)
- RFX6: hypoplastic pancreas-intestinal atresia-hypoplastic gallbalder syndrome (OMIM:615710, 9/10)
- TMC1: autosomal recessive nonsyndromic hearing loss 7 (OMIM:600974, 13/31)
- ADSL: adenylosuccinate lyase deficiency (OMIM:103050, 2/7)
- GJB4: erythrokeratodermia variabilis et progressiva 2 (OMIM:617524, 8/8)
- HPS6: Hermansky-Pudlak syndrome 6 (OMIM:614075, 2/4)
- FUT8: congenital disorder of glycosylation with defective fucosylation 1 (OMIM:618005, 3/3)
- OCRL: oculocerebrorenal syndrome (OMIM:309000)
- RBPJ: Adams-Oliver syndrome 3 (OMIM:614814, 6/6)
- KATNIP: Joubert syndrome 26 (OMIM:616784)
- NIPAL4: autosomal recessive congenital ichthyosis 6 (OMIM:612281, 23/23)
- EXOC2: neurodevelopmental disorder with dysmorphic facies and cerebellar hypoplasia (OMIM:619306, 2/3)
- GPR156: hearing loss, autosomal recessive 121 (OMIM:620551, 4/5)
- PTPRJ: thrombocytopenia 10 (OMIM:620484, 2/2)
- SREBF1: hereditary mucoepithelial dysplasia (OMIM:158310)
- FOXI1: autosomal recessive nonsyndromic hearing loss 4 (OMIM:600791, 10/10)
- PAM16: autosomal recessive spondylometaphyseal dysplasia, Megarbane type (OMIM:613320, 4/4)
- COL11A1: fibrochondrogenesis 1 (OMIM:228520, 3/3); Stickler syndrome type 2 (OMIM:604841, 8/8)
- PITX1: clubfoot (OMIM:119800)
- RPS19: Diamond-Blackfan anemia 1 (OMIM:105650, 5/10)
- LRRC56: ciliary dyskinesia, primary, 39 (OMIM:618254)
- KLHL24 (kelch like family member 24): epidermolysis bullosa simplex 6, generalized, with scarring and hair loss (OMIM:617294)
- TPM3: congenital myopathy 4A, autosomal dominant (OMIM:255310)
- TBC1D20: Warburg micro syndrome 4 (OMIM:615663, 7/7)
- PHOX2B: central hypoventilation syndrome, congenital, 1, with or without Hirschsprung disease (OMIM:209880, 24/27)
- ROBO3: gaze palsy, familial horizontal, with progressive scoliosis 1 (OMIM:607313, 1/2)
- FZD5: microphthalmia/coloboma 11 (OMIM:620731, 28/28)
- KIF26A: cortical dysplasia, complex, with other brain malformations 11 (OMIM:620156, 5/5)
- CDH3: EEM syndrome (OMIM:225280, 5/5); congenital hypotrichosis with juvenile macular dystrophy (OMIM:601553, 1/1)
- GeneID:105804841: hypoplastic or aplastic tibia with polydactyly (OMIM:188740, 13/13)
- SLC4A10: neurodevelopmental disorder with hypotonia and characteristic brain abnormalities (OMIM:620746, 2/5)
- ERGIC1: arthrogryposis multiplex congenita 2, neurogenic type (OMIM:208100)
- RPGRIP1: cone-rod dystrophy 13 (OMIM:608194, 2/11); Leber congenital amaurosis 6 (OMIM:613826, 20/21)
- COA5: cardioencephalomyopathy, fatal infantile, due to cytochrome c oxidase deficiency 3 (OMIM:616500, 2/2)
- C2CD3: orofaciodigital syndrome type 14 (OMIM:615948, 2/2)
- BLOC1S3: Hermansky-Pudlak syndrome 8 (OMIM:614077, 7/12)
- TGFBR1: Loeys-Dietz syndrome 1 (OMIM:609192, 2/2)
- GATA6: atrioventricular septal defect 5 (OMIM:614474, 1/1); atrial septal defect 9 (OMIM:614475, 2/2)
- STS: recessive X-linked ichthyosis (OMIM:308100, 15/35)
- NPHP1 (nephrocystin 1): Joubert syndrome with renal defect (OMIM:609583, 1/1)
- NAA10: Ogden syndrome (OMIM:300855, 8/8)
- HBA1: methemoglobinemia, alpha type (OMIM:617973)
- HEPACAM: megalencephalic leukoencephalopathy with subcortical cysts 2A (OMIM:613925, 3/10); megalencephalic leukoencephalopathy with subcortical cysts 2B, remitting, with or without impaired intellectual development (OMIM:613926, 1/18)
- RARS2: pontocerebellar hypoplasia type 6 (OMIM:611523, 3/3)
- GLI1: polydactyly, postaxial, type A8 (OMIM:618123, 10/10)
- DNM2: autosomal dominant centronuclear myopathy (OMIM:160150, 2/3); fetal akinesia-cerebral and retinal hemorrhage syndrome (OMIM:615368, 3/3)
- FBXO22: Tayoun-Maawali syndrome (OMIM:621184, 13/14)
- GLE1: lethal arthrogryposis-anterior horn cell disease syndrome (OMIM:611890)
- GRWD1: congenital diarrhea 14 (OMIM:621160, 2/2)
- NUP37: microcephaly 24, primary, autosomal recessive (OMIM:618179, 3/3)
- ANKS6 (ankyrin repeat and sterile alpha motif domain containing 6): nephronophthisis 16 (OMIM:615382, 1/7)
- PIEZO2: arthrogryposis- oculomotor limitation-electroretinal anomalies syndrome (OMIM:108145, 3/3); Marden-Walker syndrome (OMIM:248700, 1/1)
- OPN1MW: red-green color blindness (OMIM:303800)
- HDAC4 (histone deacetylase 4): 2q37 microdeletion syndrome (OMIM:600430)
- UBA5: developmental and epileptic encephalopathy, 44 (OMIM:617132, 1/9)
- NODAL: heterotaxy, visceral, 5, autosomal (OMIM:270100, 14/14)
- CYB5A: methemoglobinemia type 4 (OMIM:250790, 1/1)
- PSMD12: Stankiewicz-Isidor syndrome (OMIM:617516, 4/6)
- ACVR2B: heterotaxy, visceral, 4, autosomal (OMIM:613751, 5/5)
- PLXND1: congenital heart defects, multiple types, 9 (OMIM:620294, 1/6)
- KCNQ1: Jervell and Lange-Nielsen syndrome 1 (OMIM:220400, 9/9)
- NF1: Watson syndrome (OMIM:193520, 3/3)
- PYROXD1: myofibrillar myopathy 8 (OMIM:617258, 1/9)
- MYL11: arthrogryposis, distal, type 1C (OMIM:619110, 10/10)
- MPV17: mitochondrial DNA depletion syndrome 6 (hepatocerebral type) (OMIM:256810, 6/17)
- ORAI1: combined immunodeficiency due to ORAI1 deficiency (OMIM:612782, 6/6)
- GON4L: Li-Takada-Miyake syndrome (OMIM:621212, 3/3)
- PWAR1: Prader-Willi syndrome (OMIM:176270, 98/244)
- SCN9A: channelopathy-associated congenital insensitivity to pain, autosomal recessive (OMIM:243000, 15/15)
- POLR3A (RNA polymerase III subunit A): Wiedemann-Rautenstrauch syndrome (OMIM:264090, 13/13); leukodystrophy, hypomyelinating, 7, with or without oligodontia and/or hypogonadotropic hypogonadism (OMIM:607694, 1/19)
- HMBS: ENCEPHALOPATHY, PORPHYRIA-RELATED (OMIM:620704, 1/1); LEUKOENCEPHALOPATHY, PORPHYRIA-RELATED (OMIM:620711, 1/3)
- SALL4: IVIC syndrome (OMIM:147750); Duane-radial ray syndrome (OMIM:607323, 13/13)
- TYR: oculocutaneous albinism type 1A (OMIM:203100)
- GGPS1 (geranylgeranyl diphosphate synthase 1): muscular dystrophy, congenital hearing loss, and ovarian insufficiency syndrome (OMIM:619518, 11/11)
- ALG8: ALG8-congenital disorder of glycosylation (OMIM:608104, 1/3)
- TMEM94: intellectual developmental disorder with cardiac defects and dysmorphic facies (OMIM:618316, 10/10)
- GLRB: hyperekplexia 2 (OMIM:614619, 9/9)
- KRT71: hypotrichosis 13 (OMIM:615896, 3/3)
- IARS2: cataract-growth hormone deficiency-sensory neuropathy-sensorineural hearing loss-skeletal dysplasia syndrome (OMIM:616007, 1/1)
- ADAMTS19: cardiac valvular dysplasia 2 (OMIM:620067, 1/4)
- TOP2B: B-cell immunodeficiency, distal limb anomalies, and urogenital malformations (OMIM:609296, 7/8)
- ERF: Chitayat syndrome (OMIM:617180, 1/4)
- KLF1: anemia, congenital dyserythropoietic, type IVa (OMIM:613673, 3/4); congenital dyserythropoietic anemia type IVb (OMIM:620969, 6/8)
- WHRN: autosomal recessive nonsyndromic hearing loss 31 (OMIM:607084, 4/4); Usher syndrome type 2D (OMIM:611383, 2/2)
- WAS: X-linked severe congenital neutropenia (OMIM:300299, 6/6)
- NDE1: NDE1-related microhydranencephaly (OMIM:605013, 2/2); lissencephaly 4 (OMIM:614019, 10/10)
- CTSD: neuronal ceroid lipofuscinosis 10 (OMIM:610127, 4/4)
- DCLRE1C: Omenn syndrome (OMIM:603554, 2/2)
- ERCC3: trichothiodystrophy 2, photosensitive (OMIM:616390, 2/2)
- PLAA (phospholipase A2 activating protein): neurodevelopmental disorder with progressive microcephaly, spasticity, and brain anomalies (OMIM:617527, 17/17)
- PNPLA1: autosomal recessive congenital ichthyosis 10 (OMIM:615024, 6/6)
- DCPS: Al-Raqad syndrome (OMIM:616459, 6/6)
- NUP88: fetal akinesia deformation sequence 4 (OMIM:618393)
- DEPDC5: developmental and epileptic encephalopathy 111 (OMIM:620504, 1/8)
- SFXN4 (sideroflexin 4): growth and developmental delay-hypotonia-vision impairment-lactic acidosis syndrome (OMIM:615578, 2/2)
- FGFR1: encephalocraniocutaneous lipomatosis (OMIM:613001, 5/5); Trigonocephaly 1 (OMIM:190440, 1/1)
- FAM20C: lethal osteosclerotic bone dysplasia (OMIM:259775, 7/7)
- TUBA1A: lissencephaly due to TUBA1A mutation (OMIM:611603)
- EDNRB: Hirschsprung disease, susceptibility to, 2 (OMIM:600155); ABCD syndrome (OMIM:600501, 1/1)
- NHEJ1: Microphthalmia/Coloboma 13 (OMIM:620968, 8/8)
- OTUD5: multiple congenital anomalies-neurodevelopmental syndrome, X-linked (OMIM:301056, 10/10)
- CHST14: Ehlers-Danlos syndrome, musculocontractural type 1 (OMIM:601776, 3/6)
- NSD1: Sotos syndrome (OMIM:117550, 2/3)
- BIN1: myopathy, centronuclear, 2 (OMIM:255200, 4/5)
- ATP2A2: acrokeratosis verruciformis (OMIM:101900, 2/2)
- COXFA4: mitochondrial complex IV deficiency, nuclear type 21 (OMIM:619065, 4/4)
- RMRP: cartilage-hair hypoplasia (OMIM:250250, 32/42); anauxetic dysplasia 1 (OMIM:607095, 1/2)
- HELLS: immunodeficiency-centromeric instability-facial anomalies syndrome 4 (OMIM:616911)
- MYH3: contractures, pterygia, and spondylocarpotarsal fusion syndrome 1A (OMIM:178110, 7/7); Freeman-Sheldon syndrome (OMIM:193700, 1/1)
- WDR81: hydrocephalus, congenital, 3, with brain anomalies (OMIM:617967)
- NRAS: Noonan syndrome 6 (OMIM:613224, 10/14); large congenital melanocytic nevus (OMIM:137550)
- FAT4: van Maldergem syndrome 2 (OMIM:615546, 1/1)
- COG7 (component of oligomeric golgi complex 7): COG7-congenital disorder of glycosylation (OMIM:608779, 5/5)
- MAB21L2: colobomatous microphthalmia-rhizomelic dysplasia syndrome (OMIM:615877, 6/6)
- PHGDH: Neu-Laxova syndrome 1 (OMIM:256520, 3/3)
- MET: arthrogryposis, distal, IIa 11 (OMIM:620019, 12/12); osteofibrous dysplasia (OMIM:607278)
- IFT172 (intraflagellar transport 172): Bardet-Biedl syndrome 20 (OMIM:619471, 1/1)
- GTPBP2: Jaberi-Elahi syndrome (OMIM:617988, 16/16)
- SPECC1L: Tessier number 4 facial cleft (OMIM:600251, 1/1); Teebi hypertelorism syndrome 1 (OMIM:145420, 2/2)
- MAX: polydactyly-macrocephaly syndrome (OMIM:620712, 3/3)
- HECTD4: neurodevelopmental disorder with seizures, spasticity, and complete or partial agenesis of the corpus callosum (OMIM:620250, 2/7)
- TTC7A: gastrointestinal defects and immunodeficiency syndrome 1 (OMIM:243150, 5/5)
- SNORD116-1: Prader-Willi syndrome (OMIM:176270, 98/244)
- KDM6A: Kabuki syndrome 1 (OMIM:147920, 9/10)
- MAB21L1: cerebellar, ocular, craniofacial, and genital syndrome (OMIM:618479, 1/1)
- FLG2: peeling skin syndrome 6 (OMIM:618084, 1/1)
- AMPD2: pontocerebellar hypoplasia type 9 (OMIM:615809, 3/8)
- GMPPB: muscular dystrophy-dystroglycanopathy (congenital with brain and eye anomalies), type A14 (OMIM:615350, 3/8); muscular dystrophy-dystroglycanopathy type B14 (OMIM:615351, 1/4); autosomal recessive limb-girdle muscular dystrophy type 2T (OMIM:615352, 1/3)
- FGF10: lacrimoauriculodentodigital syndrome 3 (OMIM:620193, 6/6)
- NDUFB11: linear skin defects with multiple congenital anomalies 3 (OMIM:300952, 1/2); mitochondrial complex I deficiency, nuclear type 30 (OMIM:301021, 1/1); linear skin defects with multiple congenital anomalies 1 (OMIM:309801, 11/11)
- SALL1: Townes-Brocks syndrome 1 (OMIM:107480, 4/4)
- CFC1: heterotaxy, visceral, 2, autosomal (OMIM:605376, 3/3)
- ALMS1: Alstrom syndrome (OMIM:203800, 1/1)
- TASP1: Suleiman-El-Hattab syndrome (OMIM:618950)
- UBE3B: oculocerebrofacial syndrome, Kaufman type (OMIM:244450, 4/4)
- FKRP: muscular dystrophy-dystroglycanopathy (congenital with brain and eye anomalies), type A1 (OMIM:236670, 2/2); muscular dystrophy-dystroglycanopathy type B5 (OMIM:606612, 14/19); muscular dystrophy-dystroglycanopathy (congenital with brain and eye anomalies), type A5 (OMIM:613153, 1/1)
- ELOVL4: ichthyosis, spastic quadriplegia, and impaired intellectual development (OMIM:614457, 2/2)
- KRT10: ichthyosis, annular epidermolytic 1 (OMIM:607602, 1/2); epidermolytic hyperkeratosis 2A, autosomal dominant (OMIM:620150, 2/2); epidermolytic hyperkeratosis 2B, autosomal recessive (OMIM:620707, 4/4)
- ANOS1: hypogonadotropic hypogonadism 1 with or without anosmia (OMIM:308700, 1/2)
- UBR7: Li-Campeau syndrome (OMIM:619189)
- ATAD1: hyperekplexia 4 (OMIM:618011, 2/2)
- MID1: X-linked Opitz G/BBB syndrome (OMIM:300000, 7/7)
- MRPS22: hypotonia with lactic acidemia and hyperammonemia (OMIM:611719)
- CBX2: 46,XY sex reversal 5 (OMIM:613080, 1/1)
- LSM11: Aicardi-Goutieres syndrome 8 (OMIM:619486, 2/2)
- TXNL4A: choanal atresia-hearing loss-cardiac defects-craniofacial dysmorphism syndrome (OMIM:608572)
- KANK1 (KN motif and ankyrin repeat domains 1): cerebral palsy, spastic quadriplegic, 2 (OMIM:612900)
- AGTPBP1: neurodegeneration, childhood-onset, with cerebellar atrophy (OMIM:618276, 1/13)
- MYSM1: bone marrow failure syndrome 4 (OMIM:618116)
- PAX8: hypothyroidism, congenital, nongoitrous, 2 (OMIM:218700, 1/4)
- MEIS2: cardiac malformation, cleft lip/palate, microcephaly, and digital anomalies (OMIM:600987, 1/1)
- MPC1: mitochondrial pyruvate carrier deficiency (OMIM:614741)
- CDK5RAP2: microcephaly 3, primary, autosomal recessive (OMIM:604804, 2/2)
- MARVELD2: autosomal recessive nonsyndromic hearing loss 49 (OMIM:610153)
- LMNB2: microcephaly 27, primary, autosomal dominant (OMIM:619180, 6/6)
- EDA: X-linked hypohidrotic ectodermal dysplasia (OMIM:305100, 1/1)
